Organism: Homo sapiens
Source: Enrichr library Rare Diseases AutoRIF ARCHS4 Predictions
Set type: genes associated with a disease
Resource: https://amp.pharm.mssm.edu/geneshot/

Genes (200):
ORM1, CYP2D6, CTSZ, ITIH3, HNMT, GLYCTK, ABCD1, SERPINA11, SLC22A7, CYP2C9, UROC1, PCYT2, MST1P2, ANG, FMO5, EPHX1, KNG1, APOE, C4BPA, IGFBP1, RGN, CTSL, SLC39A14, ABCC6, PIPOX,
GRINA, SLCO2B1, C5, LAMP1, APOC3, AKR1C4, ACP5, HP, NOMO1, SLC26A1, MLXIPL, UGT2B10, C4B, INHBC, CFHR3, SAA4, F7, SERPINA7, HYAL1, AFP, C9, F2, GAA, PLD3, MAT1A,
HPX, SLC2A2, CFHR2, FGL1, DPYS, PAH, EPOP, ACP2, MERTK, PLG, ALDH4A1, HPD, SPHK1, SRC, SLCO1B1, ASGR1, DAGLA, C4A, F9, PPP6R2, CPB2, HAO1, SLC22A1, C8B, NAGLU,
ABCG8, GLUD1, SEMA6B, HPR, MST1, DUSP9, SDS, C6, APOB, APOC1, CYP2E1, GPC3, CYP2C8, C8A, ACAA1, VTN, CTSD, UGT2B7, SLC17A9, AGXT, FGB, F10, C3P1, SERPINC1, PCSK6,
PSAP, BPIFB2, F5, ACSM2B, ADH6, AMBP, ABCG5, ACOX2, SERPINA1, ABCB4, C2orf72, HGD, ASL, APOM, AGFG2, SLC66A2, MTND4P20, SARDH, A1CF, CYP4A11, RRBP1, CFHR5, FGFR4, ORM2, OSGIN1,
C3, FGG, A2M, GCKR, F11, MBL2, ITIH2, RBP4, CFI, SERPIND1, AHSG, LDHD, HSD17B6, ACSM5, HPN, HGFAC, SERPINF2, SLC25A18, GPT2, ABHD12, TF, ARHGEF10L, C4B_2, CYP27A1, APOA5,
ADH1A, PROC, SMLR1, ABCC2, ARG1, FTCD, HLF, SEMA4G, POR, C2, APOC4-APOC2, ADH4, FCGRT, PLEKHM2, PRODH2, GLTPD2, G6PC1, HNF4A, UNC93A, CPN1, SEPHS2, AGT, SERPINA5, ANGPTL3, AGAP3,
NR1H3, ITIH4, CTSB, ATRN, RP5-966M1.6, A1BG, FGA, SLC25A47, LSS, CFB, APOC2, SERPINA4, APOH, TM4SF5, SLC23A2, GJB1, C1QC, ALB, ASGR2, ITIH1, PC, APOA2, SLC38A3, F12, AFM

Set: Kohlschutter Tonz syndrome
